Organism: Homo sapiens
Source: Harmonizome dataset Phosphosite Textmining Biological Term Annotations
Set type: biological term
Association: protein-biological term associations by occurrence of biological term in abstracts of publications describing phosphosite on protein
Measurement: association by text-mining

Genes (65):
- POLR2A (RNA polymerase II subunit A)
- RBL1 (RB transcriptional corepressor like 1)
- CDC5L (cell division cycle 5 like)
- BAD (BCL2 associated agonist of cell death)
- NR1I2 (nuclear receptor subfamily 1 group I member 2)
- FEN1 (flap structure-specific endonuclease 1)
- CHEK1 (checkpoint kinase 1)
- STK38L (serine/threonine kinase 38 like)
- TP53 (tumor protein p53)
- BIRC5 (baculoviral IAP repeat containing 5)
- TICRR (TOPBP1 interacting checkpoint and replication regulator)
- CDK7 (cyclin dependent kinase 7)
- ITGB3BP (integrin subunit beta 3 binding protein)
- PPP1CA (protein phosphatase 1 catalytic subunit alpha)
- CDK2 (cyclin dependent kinase 2)
- MAPK14 (mitogen-activated protein kinase 14)
- RUNX1 (RUNX family transcription factor 1)
- KCNAB2 (potassium voltage-gated channel subfamily A regulatory beta subunit 2)
- CCNA2 (cyclin A2)
- STMN1 (stathmin 1)
- H3-3A (H3.3 histone A)
- CDK1 (cyclin dependent kinase 1)
- PTPN2 (protein tyrosine phosphatase non-receptor type 2)
- UBE2A (ubiquitin conjugating enzyme E2 A)
- TP73 (tumor protein p73)
- DNMT1 (DNA methyltransferase 1)
- RFC1 (replication factor C subunit 1)
- PELP1 (proline, glutamate and leucine rich protein 1)
- CDK4 (cyclin dependent kinase 4)
- CDC25A (cell division cycle 25A)
- CDC25C (cell division cycle 25C)
- PRDX1 (peroxiredoxin 1)
- CDC6 (cell division cycle 6)
- MARCKS (myristoylated alanine rich protein kinase C substrate)
- SYN1 (synapsin I)
- MAPK1 (mitogen-activated protein kinase 1)
- CDK16 (cyclin dependent kinase 16)
- CDK5 (cyclin dependent kinase 5)
- CCNE1 (cyclin E1)
- CDKN1A (cyclin dependent kinase inhibitor 1A)
- CLASP2 (cytoplasmic linker associated protein 2)
- CDC7 (cell division cycle 7)
- SIRT2 (sirtuin 2)
- CDK3 (cyclin dependent kinase 3)
- CCND1 (cyclin D1)
- CDK11B (cyclin dependent kinase 11B)
- H3C1 (H3 clustered histone 1)
- ESYT1 (extended synaptotagmin 1)
- MAPK3 (mitogen-activated protein kinase 3)
- AKT1 (AKT serine/threonine kinase 1)
- ARID4A (AT-rich interaction domain 4A)
- TSPYL2 (TSPY like 2)
- CDK6 (cyclin dependent kinase 6)
- E2F5 (E2F transcription factor 5)
- ELK1 (ETS transcription factor ELK1)
- STK38 (serine/threonine kinase 38)
- RB1 (RB transcriptional corepressor 1)
- CDKN1B (cyclin dependent kinase inhibitor 1B)
- ITPR1 (inositol 1,4,5-trisphosphate receptor type 1)
- CEBPA (CCAAT enhancer binding protein alpha)
- NBN (nibrin)
- NR3C1 (nuclear receptor subfamily 3 group C member 1)
- RPS3 (ribosomal protein S3)
- CDC25B (cell division cycle 25B)
- PPP1CC (protein phosphatase 1 catalytic subunit gamma)

Set: cdks
